Organism: Caenorhabditis elegans
Source: Alliance of Genome Resources disease annotations
Evidence codes: IEA electronic annotation

Associated genes (3):
- ubr-5 (E3 ubiquitin-protein ligase UBR5): marker via orthology, IEA based on UBR5 (Hsa)
- trf-2 (MATH domain-containing protein): marker via orthology, IEA based on TRAF6 (Hsa)
- set-16 (PHD-type domain-containing protein): marker via orthology, IEA based on KMT2C (Hsa)

Further genes annotated to more specific terms (18):
- adah-1 (adenosine deaminase)
- cdc-73 (Cell division cycle protein 73)
- cki-2 (Cyclin-dependent kinase inhibitor domain-containing protein)
- ctl-1 (Catalase-2)
- ctl-2 (Peroxisomal catalase 1)
- ctl-3 (Catalase)
- F15E6.6 (Xanthine dehydrogenase)
- gad-3 (putative aldehyde oxidase gad-3)
- gpx-3 (Glutathione peroxidase 3)
- let-23 (Receptor tyrosine-protein kinase let-23;receptor protein-tyrosine kinase)
- mkk-4 (MAP kinase kinase mkk-4)
- mlh-1 (DNA mismatch repair protein S5 domain-containing protein)
- msh-2 (DNA mismatch repair proteins mutS family domain-containing protein)
- pes-1 (Forkhead box protein pes-1)
- plc-3 (1-phosphatidylinositol 4,5-bisphosphate phosphodiesterase gamma plc-3)
- sek-6 (mitogen-activated protein kinase kinase)
- xdh-1 (xanthine dehydrogenase)
- zmp-5 (Peptidase metallopeptidase domain-containing protein)

Disease: laryngeal carcinoma
A larynx cancer that has material basis in epithelial cells.
Identifier: DOID:2600
Synonyms: carcinoma of larynx
Parent terms: is a larynx cancer; is a carcinoma
Child terms with annotated genes: laryngeal squamous cell carcinoma (18)
